# delayed eruption of primary teeth

Organism: Homo sapiens
Source: Harmonizome dataset GWASdb SNP-Phenotype Associations
Set type: phenotype
Association: gene-phenotype associations by manual GWAS curation
Measurement: genetic association by data aggregation from genome-wide association and other genetic association studies

Delayed tooth eruption affecting the primary dentition. (Human Phenotype Ontology, HP_0000680)

Genes (16):
- BMP4 (bone morphogenetic protein 4)
- MSRB3 (methionine sulfoxide reductase B3)
- HMGA2 (high mobility group AT-hook 2)
- EDA (ectodysplasin A)
- TEX14 (testis expressed 14, intercellular bridge forming factor)
- ADK (adenosine kinase)
- LOC338667
- SKA2 (spindle and kinetochore associated complex subunit 2)
- HSF5 (heat shock transcription factor 5)
- CACNB2 (calcium voltage-gated channel auxiliary subunit beta 2)
- OPN1SW (opsin 1, short wave sensitive)
- IGF2BP1 (insulin like growth factor 2 mRNA binding protein 1)
- RAD51B (RAD51 paralog B)
- CES4A (carboxylesterase 4A)
- C14orf93 (chromosome 14 open reading frame 93)
- DLEU7 (deleted in lymphocytic leukemia 7)

Link: http://jjwanglab.org/gwasdb/gwasdb2/gwasdb2/go_trait/HP:0000680
